Organism: Homo sapiens
Source: Probes & Drugs

Targets (11):
- KMT2A (lysine methyltransferase 2A): biochemical pActivity 4.95
- MEN1 (menin 1): biochemical pActivity 4.95
- ERVW-1 (endogenous retrovirus group W member 1, envelope): biochemical pActivity 4.84
- FFP: biochemical pActivity 4.1
- TGR: biochemical pActivity 4.35
- SKA: biochemical pActivity 5.68
- POLB (DNA polymerase beta): biochemical pActivity 4.5
- BLM (BLM RecQ like helicase): biochemical pActivity 4.5
- PHKA2 (phosphorylase kinase regulatory subunit alpha 2): biochemical pActivity 4.4
- DNMT1 (DNA methyltransferase 1): biochemical pActivity 5.33
- AMPC: biochemical pActivity 4.05

Compound: PD228291
